Transcription factor: BCL6 (BCL6 transcription repressor) (part 4 of 4)
Species: Homo sapiens
Database: TFLink, small- and large-scale evidence

Targets, continued:
SLC25A16, SLC25A17, SLC25A18, SLC25A19, SLC25A20, SLC25A22, SLC25A23, SLC25A24, SLC25A25, SLC25A26, SLC25A27, SLC25A28, SLC25A29, SLC25A3, SLC25A30, SLC25A32, SLC25A33, SLC25A34, SLC25A35, SLC25A36, SLC25A37, SLC25A38, SLC25A39, SLC25A4, SLC25A40,
SLC25A42, SLC25A43, SLC25A44, SLC25A45, SLC25A46, SLC25A5, SLC25A51, SLC25A53, SLC25A6, SLC26A1, SLC26A10P, SLC26A11, SLC26A2, SLC26A4, SLC26A5, SLC26A6, SLC26A9, SLC27A1, SLC27A2, SLC27A3, SLC27A4, SLC27A5, SLC27A6, SLC28A1, SLC29A1,
SLC29A2, SLC29A3, SLC2A1, SLC2A11, SLC2A12, SLC2A13, SLC2A14, SLC2A2, SLC2A3, SLC2A4, SLC2A4RG, SLC2A5, SLC2A6, SLC2A8, SLC2A9, SLC30A1, SLC30A3, SLC30A4, SLC30A5, SLC30A6, SLC30A7, SLC30A9, SLC31A1, SLC31A2, SLC32A1,
SLC33A1, SLC33A2, SLC35A1, SLC35A2, SLC35A3, SLC35A4, SLC35A5, SLC35B1, SLC35B2, SLC35B3, SLC35B4, SLC35C1, SLC35D1, SLC35D2, SLC35D3, SLC35D4, SLC35E1, SLC35E2A, SLC35E2B, SLC35E3, SLC35E4, SLC35F2, SLC35F5, SLC35F6, SLC35G1,
SLC35G2, SLC35G6, SLC35H1, SLC36A1, SLC36A3, SLC36A4, SLC37A1, SLC37A2, SLC37A3, SLC38A1, SLC38A10, SLC38A11, SLC38A12, SLC38A2, SLC38A6, SLC38A7, SLC38A8, SLC38A9, SLC39A1, SLC39A10, SLC39A11, SLC39A13, SLC39A14, SLC39A3, SLC39A6,
SLC39A7, SLC39A8, SLC39A9, SLC3A2, SLC41A1, SLC41A2, SLC41A3, SLC43A1, SLC43A2, SLC43A3, SLC44A1, SLC44A2, SLC44A4, SLC45A3, SLC45A4, SLC46A1, SLC46A3, SLC47A2, SLC48A1, SLC49A4, SLC4A1, SLC4A11, SLC4A1AP, SLC4A2, SLC4A3,
SLC4A4, SLC4A5, SLC4A7, SLC4A8, SLC50A1, SLC51A, SLC51B, SLC52A2, SLC5A10, SLC5A2, SLC5A3, SLC5A5, SLC5A6, SLC60A1, SLC60A2, SLC61A1, SLC66A1, SLC66A1LP, SLC66A2, SLC66A3, SLC67A2, SLC68A1, SLC6A12, SLC6A13, SLC6A14,
SLC6A16, SLC6A20, SLC6A4, SLC6A6, SLC6A9, SLC71A1, SLC71A2, SLC71A3P, SLC75A1, SLC7A1, SLC7A10, SLC7A11, SLC7A2, SLC7A5, SLC7A6, SLC7A6OS, SLC7A7, SLC7A8, SLC8A2, SLC8B1, SLC9A1, SLC9A2, SLC9A4, SLC9A5, SLC9A6,
SLC9A7, SLC9A8, SLC9A9, SLC9B1, SLC9B2, SLC9D1, SLCO2A1, SLCO2B1, SLCO3A1, SLCO4A1, SLCO4C1, SLCO5A1, SLF1, SLF2, SLFN11, SLFN12L, SLFN13, SLFN5, SLIRP, SLIRP-OT1, SLIT1, SLIT2, SLIT3, SLITRK3, SLITRK5,
SLK, SLMAP, SLTM, SLU7, SLX4, SLX4IP, SLX9, SMAD1, SMAD2, SMAD3, SMAD4, SMAD5, SMAD6, SMAD7, SMAGP, SMAP1, SMAP2, SMARCA2, SMARCA4, SMARCA5, SMARCAD1, SMARCAL1, SMARCC1, SMARCC2, SMARCD1,
SMARCD2, SMARCD3, SMARCE1, SMC1A, SMC1B, SMC2, SMC3, SMC4, SMC5, SMC6, SMCHD1, SMCO4, SMCR8, SMG1, SMG5, SMG6, SMG7, SMG8, SMG9, SMIM1, SMIM10, SMIM10L1, SMIM10L2A, SMIM10L2B, SMIM12,
SMIM13, SMIM14, SMIM15, SMIM19, SMIM20, SMIM22, SMIM24, SMIM26, SMIM29, SMIM30, SMIM35, SMIM5, SMIM7, SMIM8, SMKR1, SMLR1, SMNDC1, SMO, SMOC1, SMOX, SMPD1, SMPD2, SMPD3, SMPD4, SMPDL3A,
SMS, SMTN, SMU1, SMUG1, SMURF1, SMURF2, SMYD1, SMYD2, SMYD3, SMYD4, SMYD5, SNAI1, SNAI2, SNAI3, SNAP23, SNAP29, SNAP47, SNAPC1, SNAPC2, SNAPC3, SNAPC4, SNAPC5, SNAPIN, SNCB, SND1,
SNED1, SNF8, SNIP1, SNN, SNORC, SNRK, SNRNP200, SNRNP25, SNRNP27, SNRNP35, SNRNP40, SNRNP48, SNRNP70, SNRPA, SNRPA1, SNRPB, SNRPB2, SNRPC, SNRPD1, SNRPD2, SNRPD3, SNRPE, SNRPF, SNRPG, SNRPN,
SNTA1, SNTB1, SNTB2, SNTG1, SNTG2, SNU13, SNUPN, SNURF, SNW1, SNX1, SNX10, SNX11, SNX12, SNX13, SNX14, SNX15, SNX16, SNX17, SNX18, SNX19, SNX2, SNX20, SNX21, SNX22, SNX24,
SNX25, SNX27, SNX29, SNX3, SNX30, SNX31, SNX33, SNX4, SNX5, SNX6, SNX7, SNX8, SNX9, SOAT1, SOAT2, SOBP, SOCS1, SOCS2, SOCS3, SOCS4, SOCS5, SOCS6, SOCS7, SOD1, SOD2,
SON, SORBS1, SORBS2, SORBS3, SORCS1, SORD, SORL1, SORT1, SOS1, SOS2, SOST, SOWAHA, SOWAHB, SOWAHC, SOWAHD, SOX1, SOX12, SOX13, SOX18, SOX2, SOX21, SOX5, SOX6, SOX7, SOX8,
SOX9, SP1, SP100, SP110, SP140, SP140L, SP2, SP3, SP4, SP5, SP6, SP7, SP8, SP9, SPA17, SPAAR, SPACA5, SPACA6, SPACA9, SPACDR, SPAG1, SPAG16, SPAG4, SPAG5, SPAG6,
SPAG7, SPAG8, SPAG9, SPARCL1, SPART, SPAST, SPATA1, SPATA13, SPATA17, SPATA18, SPATA2, SPATA20, SPATA24, SPATA2L, SPATA32, SPATA33, SPATA4, SPATA7, SPATC1, SPATC1L, SPATS2, SPATS2L, SPC24, SPC25, SPCS1,
SPCS2, SPCS3, SPDEF, SPDL1, SPDYC, SPECC1, SPECC1L, SPEF1, SPEF2, SPEG, SPEN, SPESP1, SPG11, SPG21, SPG7, SPHK1, SPHK2, SPI1, SPIB, SPICE1, SPIDR, SPIN1, SPIN2B, SPIN3, SPIN4,
SPINDOC, SPINK4, SPINT1, SPINT2, SPIRE1, SPIRE2, SPMAP2L, SPMIP2, SPMIP4, SPMIP6, SPN, SPNS1, SPNS2, SPNS3, SPO11, SPOCD1, SPOCK2, SPOCK3, SPON1, SPON2, SPOP, SPOPL, SPOUT1, SPP1, SPPL2A,
SPPL2B, SPPL3, SPRED1, SPRED2, SPRING, SPRR2A, SPRTN, SPRY1, SPRY2, SPRY4, SPRYD3, SPRYD4, SPRYD7, SPSB1, SPSB2, SPSB3, SPSB4, SPTAN1, SPTB, SPTBN1, SPTBN4, SPTBN5, SPTLC1, SPTLC2, SPTLC3,
SPTSSA, SPTSSB, SPTY2D1, SQLE, SQSTM1, SRA1, SRARP, SRBD1, SRC, SRCAP, SRCIN1, SRD5A1, SRD5A3, SREBF1, SREBF2, SREK1, SREK1IP1, SRF, SRFBP1, SRGAP1, SRGAP2, SRGAP2C, SRGAP3, SRGN, SRI,
SRM, SRMS, SRP14, SRP19, SRP54, SRP68, SRP72, SRP9, SRPK1, SRPK2, SRPK3, SRPRA, SRPRB, SRR, SRRD, SRRM1, SRRM2, SRRM3, SRRM5, SRRT, SRSF1, SRSF10, SRSF11, SRSF2, SRSF3,
SRSF4, SRSF5, SRSF6, SRSF7, SRSF8, SRSF9, SRXN1, SS18, SS18L1, SS18L2, SSB, SSBP1, SSBP2, SSBP3, SSBP4, SSC4D, SSC5D, SSH1, SSH2, SSH3, SSMEM1, SSNA1, SSPN, SSPOP, SSR1,
SSR2, SSR3, SSR4, SSRP1, SSTR5, SSU72, SSU72L6, SSUH2, SSX2IP, ST13, ST14, ST18, ST20, ST3GAL1, ST3GAL2, ST3GAL3, ST3GAL4, ST3GAL5, ST3GAL6, ST6GAL1, ST6GALNAC2, ST6GALNAC3, ST6GALNAC4, ST6GALNAC6, ST7,
ST7L, ST8SIA1, ST8SIA4, ST8SIA6, STAB1, STAC3, STAG1, STAG2, STAG3, STAM, STAM2, STAMBP, STAMBPL1, STAP1, STAP2, STAR, STARD10, STARD3, STARD3NL, STARD4, STARD5, STARD6, STARD7, STARD9, STAT1,
STAT2, STAT3, STAT4, STAT5A, STAT5B, STAT6, STAU1, STAU2, STC2, STEAP1, STEAP1B, STEAP2, STEAP3, STEEP1, STIL, STIM1, STIM2, STIMATE, STIMATE-MUSTN1, STIP1, STK10, STK11, STK11IP, STK16, STK17A,
STK17B, STK24, STK25, STK26, STK3, STK31, STK32B, STK32C, STK33, STK35, STK36, STK38, STK38L, STK4, STK40, STKLD1, STMN1, STMN3, STMND1, STMP1, STN1, STOM, STOML1, STOML2, STON1,
STON2, STOX1, STPG1, STPG2, STRADA, STRADB, STRAP, STRBP, STRIP1, STRIP2, STRN, STRN3, STRN4, STS, STT3A, STT3B, STUB1, STUM, STX10, STX11, STX12, STX16, STX16-NPEPL1, STX17, STX18,
STX1A, STX2, STX3, STX4, STX5, STX6, STX7, STX8, STXBP2, STXBP3, STXBP4, STXBP5, STXBP5L, STYK1, STYX, STYXL1, SUB1, SUCLA2, SUCLG1, SUCLG2, SUCNR1, SUCO, SUDS3, SUFU, SUGCT,
SUGP1, SUGP2, SUGT1, SULT1A1, SULT1A2, SULT1C2, SULT2A1, SULT2B1, SULT6B1, SUMF1, SUMF2, SUMO1, SUMO2, SUMO3, SUN1, SUN2, SUN3, SUN5, SUOX, SUPT16H, SUPT20H, SUPT3H, SUPT4H1, SUPT5H, SUPT6H,
SUPT7L, SUPV3L1, SURF1, SURF2, SURF4, SURF6, SUSD1, SUSD2, SUSD3, SUSD4, SUSD6, SUV39H2, SUZ12, SV2B, SVBP, SVIL, SVIP, SVOP, SWAP70, SWI5, SWSAP1, SWT1, SYAP1, SYBU, SYCE1L,
SYCE2, SYCE3, SYCP2, SYDE2, SYF2, SYK, SYMPK, SYN1, SYN3, SYNC, SYNCRIP, SYNDIG1, SYNDIG1L, SYNE1, SYNE2, SYNE3, SYNE4, SYNGAP1, SYNGR1, SYNGR2, SYNGR3, SYNGR4, SYNJ1, SYNJ2, SYNJ2BP,
SYNJ2BP-COX16, SYNM, SYNPO2, SYNRG, SYP, SYPL1, SYS1, SYS1-DBNDD2, SYT11, SYT12, SYT14, SYT16, SYT17, SYT3, SYT5, SYT6, SYT7, SYT8, SYTL1, SYTL2, SYTL3, SYVN1, SZRD1, SZT2, TAB1,
TAB2, TAB3, TACC1, TACC2, TACC3, TACO1, TACR1, TACR2, TADA1, TADA2B, TADA3, TAF1, TAF10, TAF11, TAF12, TAF13, TAF15, TAF1A, TAF1B, TAF1C, TAF1D, TAF2, TAF3, TAF4, TAF4B,
TAF5, TAF5L, TAF6, TAF6L, TAF7, TAF8, TAF9, TAF9B, TAFA2, TAFA3, TAFA5, TAFAZZIN, TAGAP, TAGLN, TAGLN2, TAL1, TAL2, TALDO1, TAMALIN, TAMM41, TANC1, TANC2, TANGO2, TANGO6, TANK,
TAOK1, TAOK2, TAOK3, TAP1, TAP2, TAPBP, TAPBPL, TAPT1, TARBP1, TARBP2, TARDBP, TARS1, TARS2, TARS3, TAS1R1, TAS1R3, TAS2R14, TAS2R19, TAS2R38, TAS2R39, TASL, TASOR, TASOR2, TASP1, TATDN1,
TATDN2, TATDN3, TAX1BP1, TAX1BP3, TBATA, TBC1D1, TBC1D10A, TBC1D10B, TBC1D10C, TBC1D12, TBC1D13, TBC1D14, TBC1D15, TBC1D16, TBC1D17, TBC1D19, TBC1D2, TBC1D20, TBC1D22A, TBC1D22B, TBC1D23, TBC1D24, TBC1D25, TBC1D2B, TBC1D30,
TBC1D31, TBC1D32, TBC1D4, TBC1D5, TBC1D7, TBC1D8, TBC1D8B, TBC1D9, TBC1D9B, TBCA, TBCB, TBCC, TBCCD1, TBCD, TBCE, TBCEL, TBCK, TBK1, TBKBP1, TBL1X, TBL1XR1, TBL1Y, TBL2, TBL3, TBP,
TBPL1, TBPL2, TBR1, TBX1, TBX10, TBX15, TBX2, TBX21, TBX3, TBX6, TBXAS1, TC2N, TCAF1, TCAF2C, TCAIM, TCEA1, TCEA2, TCEAL8, TCEAL9, TCEANC, TCEANC2, TCERG1, TCERG1L, TCF12, TCF19,
TCF25, TCF3, TCF4, TCF7, TCF7L1, TCF7L2, TCFL5, TCHP, TCIRG1, TCL1A, TCL1B, TCOF1, TCP1, TCP11L1, TCP11L2, TCTA, TCTN1, TCTN2, TCTN3, TDG, TDP1, TDP2, TDRD10, TDRD3, TDRD7,
TDRKH, TDRP, TEAD1, TEAD2, TEAD3, TEAD4, TEC, TECPR1, TECPR2, TECR, TEDC1, TEDC2, TEF, TEFM, TEKTIP1, TELO2, TEN1, TENM2, TENM3, TENM4, TENT2, TENT4A, TENT4B, TENT5A, TENT5C,
TEP1, TEPSIN, TERB1, TERF1, TERF2, TERF2IP, TERT, TES, TESC, TESK1, TESK2, TESMIN, TESPA1, TET1, TET2, TET3, TEX10, TEX11, TEX14, TEX15, TEX19, TEX2, TEX22, TEX261, TEX264,
TEX30, TEX38, TEX48, TEX56P, TEX9, TF, TFAM, TFAP2A, TFAP2C, TFAP2E, TFAP4, TFB1M, TFB2M, TFCP2, TFCP2L1, TFDP1, TFDP2, TFE3, TFEB, TFEC, TFF1, TFF3, TFG, TFIP11, TFPI,
TFPI2, TFPT, TFR2, TFRC, TG, TGDS, TGFA, TGFB1, TGFB1I1, TGFB2, TGFB3, TGFBI, TGFBR1, TGFBR2, TGFBR3, TGFBR3L, TGFBRAP1, TGIF1, TGIF2, TGIF2-RAB5IF, TGM2, TGM7, TGOLN2, TGS1, THADA,
THAP1, THAP10, THAP11, THAP12, THAP2, THAP3, THAP4, THAP5, THAP6, THAP7, THAP8, THAP9, THBS1, THBS2, THBS3, THBS4, THEM4, THEM6, THEMIS2, THG1L, THNSL1, THNSL2, THOC1, THOC2, THOC5,
THOC6, THOC7, THOP1, THRA, THRAP3, THRB, THSD8, THTPA, THUMPD1, THUMPD2, THUMPD3, THYN1, TIA1, TIAL1, TIAM1, TIAM2, TICAM1, TICAM2, TICRR, TIE1, TIFA, TIGAR, TIGD1, TIGD2, TIGD3,
TIGD4, TIGD5, TIGD6, TIGD7, TIGIT, TIMCC, TIMD4, TIMELESS, TIMM10, TIMM10B, TIMM13, TIMM17A, TIMM17B, TIMM21, TIMM22, TIMM23, TIMM23B, TIMM29, TIMM44, TIMM50, TIMM8A, TIMM8B, TIMM9, TIMMDC1, TIMP1,
TIMP2, TIMP3, TINAGL1, TINCR, TINF2, TIPARP, TIPE1, TIPE2, TIPIN, TIPRL, TIRAP, TJAP1, TJP1, TJP2, TJP3, TK1, TK2, TKFC, TKT, TLCD1, TLCD3A, TLCD3B, TLCD4, TLCD4-RWDD3, TLCD5,
TLDC2, TLE1, TLE2, TLE3, TLE4, TLE5, TLE6, TLK1, TLK2, TLL2, TLN1, TLN2, TLNRD1, TLR1, TLR10, TLR2, TLR4, TLR5, TLR6, TLR7, TLR9, TM2D1, TM2D2, TM2D3, TM4SF1,
TM4SF19, TM7SF2, TM7SF3, TM9SF1, TM9SF2, TM9SF3, TM9SF4, TMA16, TMA7, TMBIM1, TMBIM4, TMBIM6, TMC4, TMC5, TMC6, TMC7, TMC8, TMCC1, TMCC2, TMCC3, TMCO1, TMCO4, TMCO6, TMED1, TMED10,
TMED2, TMED3, TMED4, TMED5, TMED7, TMED8, TMED9, TMEM101, TMEM102, TMEM106A, TMEM106B, TMEM106C, TMEM107, TMEM108, TMEM109, TMEM11, TMEM115, TMEM116, TMEM117, TMEM120A, TMEM120B, TMEM121, TMEM123, TMEM125, TMEM126A,
TMEM126B, TMEM127, TMEM128, TMEM129, TMEM130, TMEM131, TMEM131L, TMEM132A, TMEM132B, TMEM134, TMEM135, TMEM138, TMEM139, TMEM140, TMEM141, TMEM143, TMEM144, TMEM145, TMEM147, TMEM14A, TMEM14B, TMEM14C, TMEM14EP, TMEM150A, TMEM150B,
TMEM151A, TMEM151B, TMEM154, TMEM156, TMEM158, TMEM160, TMEM161A, TMEM161B, TMEM163, TMEM164, TMEM165, TMEM167A, TMEM167B, TMEM168, TMEM169, TMEM170A, TMEM170B, TMEM171, TMEM175, TMEM177, TMEM178B, TMEM179, TMEM179B, TMEM18, TMEM181,
TMEM182, TMEM183A, TMEM184A, TMEM184B, TMEM184C, TMEM185A, TMEM185B, TMEM186, TMEM187, TMEM190, TMEM191B, TMEM191C, TMEM192, TMEM196, TMEM198, TMEM200A, TMEM200B, TMEM200C, TMEM201, TMEM203, TMEM204, TMEM205, TMEM208, TMEM209, TMEM214,
TMEM215, TMEM216, TMEM217, TMEM218, TMEM220, TMEM222, TMEM223, TMEM225B, TMEM229A, TMEM229B, TMEM230, TMEM231, TMEM232, TMEM234, TMEM235, TMEM237, TMEM238, TMEM242, TMEM243, TMEM245, TMEM248, TMEM25, TMEM250, TMEM253, TMEM254,
TMEM255A, TMEM255B, TMEM256, TMEM256-PLSCR3, TMEM258, TMEM259, TMEM260, TMEM263, TMEM266, TMEM267, TMEM268, TMEM269, TMEM272, TMEM273, TMEM275, TMEM33, TMEM35B, TMEM37, TMEM38A, TMEM38B, TMEM39A, TMEM39B, TMEM41A, TMEM41B, TMEM42,
TMEM43, TMEM44, TMEM45A, TMEM50A, TMEM50B, TMEM51, TMEM52, TMEM52B, TMEM53, TMEM59, TMEM60, TMEM62, TMEM63A, TMEM63B, TMEM63C, TMEM64, TMEM65, TMEM67, TMEM68, TMEM69, TMEM70, TMEM71, TMEM72, TMEM74B, TMEM79,
TMEM80, TMEM82, TMEM86A, TMEM87A, TMEM87B, TMEM8B, TMEM9, TMEM91, TMEM92, TMEM94, TMEM95, TMEM97, TMEM9B, TMF1, TMIE, TMIGD2, TMIGD3, TMOD1, TMOD2, TMOD3, TMPO, TMPPE, TMPRSS11A, TMPRSS13, TMPRSS15,
TMPRSS3, TMPRSS6, TMPRSS9, TMSB10, TMSB15A, TMSB15B, TMSB4X, TMSB4Y, TMT1A, TMT1B, TMTC2, TMTC3, TMTC4, TMUB1, TMUB2, TMX1, TMX2, TMX3, TMX4, TNC, TNF, TNFAIP1, TNFAIP2, TNFAIP3, TNFAIP8,
TNFRSF10A, TNFRSF10B, TNFRSF10C, TNFRSF10D, TNFRSF11A, TNFRSF12A, TNFRSF13B, TNFRSF13C, TNFRSF14, TNFRSF17, TNFRSF18, TNFRSF1A, TNFRSF1B, TNFRSF21, TNFRSF25, TNFRSF4, TNFRSF6B, TNFRSF8, TNFRSF9, TNFSF10, TNFSF12, TNFSF13, TNFSF13B, TNFSF14, TNFSF15,
TNFSF4, TNFSF8, TNFSF9, TNIK, TNIP1, TNIP2, TNIP3, TNK2, TNKS, TNKS2, TNNC1, TNNC2, TNNI1, TNNI2, TNNI3K, TNNT1, TNNT2, TNNT3, TNPO1, TNPO2, TNPO3, TNRC18, TNRC6A, TNRC6B, TNRC6C,
TNS1, TNS2, TNS3, TOB1, TOB2, TOE1, TOGARAM1, TOGARAM2, TOLLIP, TOM1, TOM1L2, TOMM20, TOMM20L, TOMM22, TOMM34, TOMM40, TOMM40L, TOMM5, TOMM6, TOMM7, TOMM70, TONSL, TOP1, TOP1MT, TOP2A,
TOP2B, TOP3A, TOP3B, TOP6BL, TOPBP1, TOPORS, TOR1A, TOR1AIP1, TOR1AIP2, TOR1B, TOR2A, TOR3A, TOR4A, TOX, TOX4, TP53, TP53BP1, TP53BP2, TP53I11, TP53I13, TP53I3, TP53INP1, TP53INP2, TP53RK, TP63,
TP73, TPBGL, TPCN1, TPCN2, TPD52, TPD52L1, TPD52L2, TPD52L3, TPGS1, TPGS2, TPH2, TPI1, TPK1, TPM1, TPM2, TPM3, TPM4, TPMT, TPP1, TPP2, TPPP, TPR, TPRA1, TPRG1, TPRG1L,
TPRKB, TPRN, TPRX1, TPST1, TPST2, TPT1, TPX2, TRA2A, TRA2B, TRABD, TRABD2A, TRABD2B, TRAC, TRADD, TRAF1, TRAF2, TRAF3, TRAF3IP2, TRAF3IP3, TRAF4, TRAF5, TRAF6, TRAF7, TRAFD1, TRAIP,
TRAJ10, TRAJ11, TRAJ12, TRAJ16, TRAJ17, TRAJ18, TRAJ20, TRAJ21, TRAJ22, TRAJ23, TRAJ24, TRAJ25, TRAJ26, TRAJ27, TRAJ28, TRAJ30, TRAJ31, TRAJ32, TRAJ33, TRAJ34, TRAJ35, TRAJ37, TRAJ38, TRAJ41, TRAJ42,
TRAJ43, TRAJ44, TRAJ45, TRAJ46, TRAJ47, TRAJ48, TRAJ49, TRAJ50, TRAJ52, TRAJ53, TRAJ54, TRAJ56, TRAJ57, TRAJ6, TRAJ7, TRAJ9, TRAK1, TRAK2, TRAM1, TRAM2, TRANK1, TRAP1, TRAPPC1, TRAPPC10, TRAPPC11,
TRAPPC12, TRAPPC13, TRAPPC14, TRAPPC2, TRAPPC2B, TRAPPC2L, TRAPPC3, TRAPPC4, TRAPPC5, TRAPPC6A, TRAPPC6B, TRAPPC8, TRAPPC9, TRAV13-1, TRAV13-2, TRAV14DV4, TRAV20, TRAV22, TRAV29DV5, TRAV36DV7, TRAV39, TRAV40, TRAV41, TRAV5, TRAV8-3,
TRBJ1-1, TRBJ1-2, TRBV27, TRBV29-1, TRBV9, TRDJ1, TRDMT1, TRDV2, TRDV3, TREM1, TREML2, TRERF1, TREX1, TREX2, TRGJP1, TRGV1, TRGV2, TRGV4, TRGV8, TRIAP1, TRIB1, TRIB2, TRIB3, TRIM11, TRIM13,
TRIM14, TRIM15, TRIM16, TRIM16L, TRIM2, TRIM21, TRIM22, TRIM23, TRIM24, TRIM25, TRIM26, TRIM27, TRIM28, TRIM29, TRIM3, TRIM32, TRIM33, TRIM34, TRIM35, TRIM36, TRIM37, TRIM38, TRIM39, TRIM4, TRIM40,
TRIM41, TRIM44, TRIM45, TRIM46, TRIM47, TRIM5, TRIM50, TRIM52, TRIM55, TRIM56, TRIM59, TRIM61, TRIM62, TRIM65, TRIM66, TRIM67, TRIM69, TRIM7, TRIM71, TRIM74, TRIM8, TRIM9, TRIO, TRIOBP, TRIP10,
TRIP11, TRIP12, TRIP13, TRIP4, TRIP6, TRIR, TRIT1, TRMO, TRMT1, TRMT10A, TRMT10B, TRMT10C, TRMT11, TRMT112, TRMT13, TRMT1L, TRMT2A, TRMT2B, TRMT44, TRMT5, TRMT6, TRMT61A, TRMT61B, TRMU, TRNAU1AP,
TRNP1, TRNT1, TROAP, TRPC1, TRPC3, TRPC4AP, TRPC7, TRPM7, TRPT1, TRPV2, TRPV3, TRPV5, TRRAP, TRUB1, TRUB2, TSACC, TSC1, TSC2, TSC22D1, TSC22D2, TSC22D3, TSC22D4, TSEN15, TSEN2, TSEN34,
TSEN54, TSFM, TSGA10, TSHR, TSHZ1, TSHZ2, TSKU, TSLIG1, TSLIG2, TSLIG3A, TSLIG3B, TSLIG3C, TSN, TSNARE1, TSNAX, TSNAX-DISC1, TSNAXIP1, TSPAN1, TSPAN10, TSPAN12, TSPAN13, TSPAN14, TSPAN15, TSPAN16, TSPAN17,
TSPAN18, TSPAN3, TSPAN31, TSPAN33, TSPAN4, TSPAN5, TSPAN9, TSPO, TSPOAP1, TSPYL1, TSPYL2, TSPYL4, TSR1, TSR2, TSR3, TSSC4, TSSK1B, TSSK3, TSSK6, TST, TSTD1, TSTD2, TSTD3P, TTBK1, TTBK2,
TTC1, TTC12, TTC13, TTC14, TTC16, TTC17, TTC19, TTC21A, TTC21B, TTC22, TTC23, TTC23L, TTC27, TTC28, TTC3, TTC31, TTC32, TTC33, TTC34, TTC38, TTC39A, TTC39B, TTC39C, TTC4, TTC5,
TTC6, TTC7A, TTC7B, TTC8, TTC9, TTC9B, TTC9C, TTF1, TTF2, TTI1, TTI2, TTK, TTL, TTLL1, TTLL10, TTLL11, TTLL12, TTLL13, TTLL3, TTLL4, TTLL5, TTLL6, TTLL7, TTLL8, TTLL9,
TTN, TTPA, TTPAL, TTR, TTYH1, TTYH2, TTYH3, TUB, TUBA1A, TUBA1B, TUBA1C, TUBA4A, TUBA4B, TUBA8, TUBB, TUBB1, TUBB2A, TUBB2B, TUBB3, TUBB4A, TUBB4B, TUBB6, TUBD1, TUBE1, TUBG1,
TUBG2, TUBGCP2, TUBGCP3, TUBGCP4, TUBGCP5, TUBGCP6, TUFM, TUFT1, TULP2, TULP3, TULP4, TUSC2, TUT1, TUT4, TUT7, TVP23A, TVP23B, TVP23C, TWF1, TWF2, TWNK, TWSG1, TXK, TXLNA, TXLNB,
TXLNG, TXN, TXN2, TXNDC11, TXNDC12, TXNDC15, TXNDC16, TXNDC17, TXNDC5, TXNDC9, TXNIP, TXNL1, TXNL4A, TXNL4B, TXNRD1, TXNRD2, TYK2, TYMP, TYMS, TYRO3, TYROBP, TYSND1, TYW1, TYW1B, TYW2,
TYW3, TYW5, TZMP1, U2AF1L4, U2AF2, U2SURP, UACA, UAP1, UAP1L1, UBA1, UBA2, UBA3, UBA5, UBA52, UBA6, UBA7, UBAC1, UBAC2, UBALD1, UBALD2, UBAP1, UBAP2, UBAP2L, UBASH3B, UBB,
UBC, UBE2A, UBE2B, UBE2C, UBE2D1, UBE2D2, UBE2D3, UBE2D4, UBE2E1, UBE2E2, UBE2E3, UBE2F, UBE2F-SCLY, UBE2G1, UBE2G2, UBE2H, UBE2I, UBE2J1, UBE2J2, UBE2K, UBE2L3, UBE2L5, UBE2L6, UBE2M, UBE2N,
UBE2O, UBE2Q1, UBE2Q2, UBE2R2, UBE2S, UBE2T, UBE2V1, UBE2V2, UBE2W, UBE2Z, UBE3A, UBE3B, UBE3C, UBE3D, UBE4A, UBE4B, UBFD1, UBIAD1, UBL3, UBL4A, UBL5, UBL7, UBLCP1, UBN1, UBN2,
UBOX5, UBP1, UBQLN1, UBQLN2, UBQLN4, UBR1, UBR2, UBR3, UBR4, UBR5, UBR7, UBTD1, UBTD2, UBTF, UBXN1, UBXN11, UBXN2A, UBXN2B, UBXN4, UBXN6, UBXN7, UBXN8, UCHL1, UCHL3, UCHL5,
UCK1, UCK2, UCKL1, UCN2, UCP1, UCP2, UEVLD, UFC1, UFD1, UFL1, UFM1, UFSP1, UFSP2, UGCG, UGDH, UGGT1, UGGT2, UGP2, UGT1A10, UGT2A3, UGT2B10, UGT2B11, UGT2B4, UGT2B7, UGT8,
UHMK1, UHRF1, UHRF2, UIMC1, ULBP1, ULBP2, ULBP3, ULK1, ULK2, ULK3, ULK4, UMAD1, UMODL1, UMPS, UNC119, UNC119B, UNC13A, UNC13D, UNC45A, UNC50, UNC5B, UNC5C, UNC5CL, UNC79, UNC80,
UNC93B1, UNG, UNK, UNKL, UPB1, UPF1, UPF2, UPF3A, UPF3B, UPK2, UPK3A, UPK3BL1, UPP1, UPP2, UPRT, UQCC1, UQCC2, UQCC3, UQCC4, UQCC5, UQCC6, UQCR10, UQCR11, UQCRB, UQCRC1,
UQCRC2, UQCRH, UQCRQ, URB1, URB2, URGCP, URGCP-MRPS24, URI1, URM1, UROD, UROS, USB1, USE1, USF1, USF2, USF3, USH1G, USHBP1, USO1, USP1, USP10, USP11, USP12, USP13, USP14,
USP15, USP16, USP19, USP2, USP20, USP21, USP22, USP24, USP25, USP27X, USP28, USP3, USP30, USP31, USP32, USP33, USP34, USP35, USP36, USP37, USP38, USP39, USP4, USP40, USP41P,
USP42, USP43, USP45, USP46, USP47, USP48, USP49, USP5, USP51, USP53, USP54, USP6NL, USP7, USP8, USP9X, USP9Y, USPL1, UST, UTP11, UTP14A, UTP15, UTP18, UTP20, UTP23, UTP25,
UTP3, UTP4, UTP6, UTRN, UTS2B, UTY, UVRAG, UVSSA, UXS1, UXT, VAC14, VAMP1, VAMP2, VAMP3, VAMP4, VAMP5, VAMP7, VAMP8, VANGL2, VAPA, VAPB, VARS1, VARS2, VASH1, VASH2,
VASN, VASP, VAT1, VAT1L, VAV1, VAV2, VAV3, VCAN, VCF1, VCF2, VCL, VCP, VCPIP1, VCPKMT, VDAC1, VDAC2, VDAC3, VDR, VEGFA, VEGFB, VEPH1, VEZF1, VEZT, VGF, VGLL2,
VGLL4, VHL, VILL, VIM, VIP, VIPAS39, VIPR2, VIRMA, VKORC1, VKORC1L1, VLDLR, VMA12, VMA21, VMA22, VMAC, VMP1, VNN1, VNN2, VNN3P, VOPP1, VPREB1, VPREB3, VPS11, VPS13A, VPS13B,
VPS13C, VPS13D, VPS16, VPS18, VPS25, VPS26A, VPS26B, VPS26C, VPS28, VPS29, VPS33A, VPS33B, VPS35, VPS35L, VPS36, VPS37A, VPS37B, VPS37C, VPS37D, VPS39, VPS41, VPS45, VPS4A, VPS4B, VPS50,
VPS51, VPS52, VPS53, VPS54, VPS72, VPS8, VPS9D1, VRK1, VRK2, VRK3, VRTN, VSIG10, VSIG10L, VSIG2, VSIG8, VSIR, VSNL1, VSTM2L, VTA1, VTI1A, VTI1B, VTN, VWA1, VWA3B, VWA5A,
VWA5B2, VWA7, VWA8, VWC2, VWC2L, VWCE, VWDE, VXN, WAC, WAPL, WARS1, WARS2, WAS, WASF1, WASF2, WASHC2A, WASHC2C, WASHC3, WASHC4, WASHC5, WASL, WBP1, WBP11, WBP1L, WBP2,
WBP2NL, WBP4, WDCP, WDFY1, WDFY2, WDFY4, WDHD1, WDPCP, WDR1, WDR11, WDR12, WDR13, WDR17, WDR18, WDR19, WDR20, WDR24, WDR25, WDR26, WDR27, WDR3, WDR31, WDR33, WDR35, WDR36,
WDR37, WDR38, WDR4, WDR41, WDR43, WDR44, WDR45, WDR45B, WDR46, WDR47, WDR48, WDR5, WDR53, WDR54, WDR55, WDR59, WDR5B, WDR6, WDR62, WDR7, WDR70, WDR73, WDR74, WDR75, WDR76,
WDR77, WDR81, WDR82, WDR83, WDR83OS, WDR86, WDR87, WDR89, WDR90, WDR91, WDR93, WDR97, WDSUB1, WDTC1, WEE1, WFDC12, WFDC3, WFS1, WHAMM, WHR1, WHRN, WIPF1, WIPF2, WIPI1, WIPI2,
WIZ, WLS, WNK1, WNK2, WNK4, WNT1, WNT10A, WNT11, WNT2B, WNT4, WNT5B, WNT7A, WNT7B, WNT9A, WRAP53, WRAP73, WRN, WRNIP1, WSB1, WSB2, WTAP, WWC1, WWC2, WWC3, WWOX,
WWP1, WWP2, WWTR1, XAB2, XBP1, XIRP1, XIRP2, XKR4, XKR5, XKR6, XKR9, XKRX, XPA, XPC, XPNPEP1, XPNPEP2, XPNPEP3, XPO1, XPO4, XPO5, XPO6, XPO7, XPOT, XPR1, XRCC1,
XRCC2, XRCC3, XRCC4, XRCC5, XRCC6, XRN1, XRN2, XRRA1, XTBD1, XXYLT1, XYLB, XYLT1, XYLT2, YAE1, YAF2, YAP1, YARS1, YARS2, YBEY, YBX1, YBX2, YBX3, YDJC, YEATS2, YEATS4,
YES1, YIF1A, YIF1B, YIPF1, YIPF2, YIPF3, YIPF4, YIPF5, YIPF6, YIPF7, YJEFN3, YJU2, YJU2B, YKT6, YLPM1, YME1L1, YOD1, YPEL1, YPEL2, YPEL3, YPEL4, YPEL5, YRDC, YTHDC1, YTHDC2,
YTHDF1, YTHDF2, YTHDF3, YWHAB, YWHAE, YWHAG, YWHAH, YWHAQ, YWHAZ, YY1, YY1AP1, ZACN, ZAP70, ZAR1, ZAR1L, ZBBX, ZBED1, ZBED11, ZBED2, ZBED3, ZBED4, ZBED5, ZBED6, ZBED8, ZBED8L,
ZBP1, ZBTB1, ZBTB10, ZBTB11, ZBTB12, ZBTB14, ZBTB16, ZBTB17, ZBTB18, ZBTB2, ZBTB20, ZBTB21, ZBTB22, ZBTB24, ZBTB25, ZBTB26, ZBTB3, ZBTB32, ZBTB33, ZBTB34, ZBTB35, ZBTB37, ZBTB38, ZBTB4, ZBTB40,
ZBTB41, ZBTB42, ZBTB43, ZBTB44, ZBTB45, ZBTB48, ZBTB49, ZBTB5, ZBTB6, ZBTB7A, ZBTB7B, ZBTB7C, ZBTB8A, ZBTB9, ZC2HC1A, ZC2HC1C, ZC3H10, ZC3H11A, ZC3H11D, ZC3H12A, ZC3H12C, ZC3H12D, ZC3H13, ZC3H14, ZC3H15,
ZC3H18, ZC3H3, ZC3H4, ZC3H6, ZC3H7A, ZC3H7B, ZC3HAV1, ZC3HAV1L, ZC3HC1, ZC4H2, ZCCHC10, ZCCHC12, ZCCHC14, ZCCHC17, ZCCHC2, ZCCHC24, ZCCHC4, ZCCHC7, ZCCHC8, ZCCHC9, ZCRB1, ZCWPW1, ZCWPW2, ZDBF2, ZDHHC11,
ZDHHC12, ZDHHC13, ZDHHC14, ZDHHC16, ZDHHC17, ZDHHC18, ZDHHC2, ZDHHC20, ZDHHC21, ZDHHC23, ZDHHC24, ZDHHC3, ZDHHC4, ZDHHC5, ZDHHC6, ZDHHC7, ZDHHC8, ZDHHC9, ZEB1, ZEB2, ZER1, ZFAND1, ZFAND2A, ZFAND2B, ZFAND3,
ZFAND4, ZFAND5, ZFAND6, ZFAT, ZFC3H1, ZFHX2, ZFHX3, ZFP1, ZFP14, ZFP28, ZFP3, ZFP30, ZFP36, ZFP36L1, ZFP36L2, ZFP37, ZFP41, ZFP62, ZFP64, ZFP69, ZFP69B, ZFP82, ZFP90, ZFP91, ZFP91-CNTF,
ZFPL1, ZFPM1, ZFPM2, ZFR, ZFTA, ZFTRAF1, ZFX, ZFY, ZFYVE1, ZFYVE16, ZFYVE19, ZFYVE21, ZFYVE26, ZFYVE27, ZFYVE28, ZFYVE9, ZGPAT, ZGRF1, ZHX1, ZHX1-C8orf76, ZHX2, ZHX3, ZIC2, ZIK1, ZKSCAN1,
ZKSCAN2, ZKSCAN3, ZKSCAN4, ZKSCAN5, ZKSCAN7, ZKSCAN8, ZMAT1, ZMAT2, ZMAT3, ZMAT5, ZMIZ1, ZMIZ2, ZMPSTE24, ZMYM1, ZMYM2, ZMYM3, ZMYM4, ZMYM5, ZMYM6, ZMYND10, ZMYND11, ZMYND12, ZMYND15, ZMYND19, ZMYND8,
ZNF10, ZNF100, ZNF101, ZNF106, ZNF112, ZNF117, ZNF12, ZNF121, ZNF132, ZNF133, ZNF134, ZNF136, ZNF138, ZNF14, ZNF140, ZNF141, ZNF142, ZNF143, ZNF146, ZNF148, ZNF154, ZNF155, ZNF16, ZNF160, ZNF165,
ZNF169, ZNF17, ZNF174, ZNF175, ZNF177, ZNF18, ZNF180, ZNF181, ZNF182, ZNF184, ZNF185, ZNF189, ZNF19, ZNF195, ZNF197, ZNF2, ZNF20, ZNF200, ZNF202, ZNF205, ZNF207, ZNF211, ZNF212, ZNF213, ZNF214,
ZNF215, ZNF217, ZNF219, ZNF221, ZNF222, ZNF223, ZNF224, ZNF225, ZNF226, ZNF227, ZNF23, ZNF230, ZNF232, ZNF233, ZNF234, ZNF235, ZNF236, ZNF239, ZNF24, ZNF248, ZNF25, ZNF250, ZNF251, ZNF253, ZNF254,
ZNF256, ZNF26, ZNF260, ZNF263, ZNF264, ZNF266, ZNF267, ZNF268, ZNF273, ZNF274, ZNF275, ZNF276, ZNF277, ZNF28, ZNF280B, ZNF280C, ZNF280D, ZNF281, ZNF282, ZNF283, ZNF284, ZNF285, ZNF286A, ZNF287, ZNF292,
ZNF296, ZNF3, ZNF30, ZNF300, ZNF302, ZNF304, ZNF311, ZNF316, ZNF317, ZNF318, ZNF319, ZNF32, ZNF320, ZNF321P, ZNF322, ZNF324, ZNF324B, ZNF326, ZNF329, ZNF331, ZNF333, ZNF335, ZNF337, ZNF33A, ZNF33B,
ZNF34, ZNF341, ZNF343, ZNF345, ZNF346, ZNF347, ZNF35, ZNF350, ZNF354A, ZNF354B, ZNF354C, ZNF362, ZNF365, ZNF366, ZNF367, ZNF37A, ZNF382, ZNF383, ZNF384, ZNF385A, ZNF385B, ZNF391, ZNF394, ZNF395, ZNF396,
ZNF397, ZNF398, ZNF404, ZNF407, ZNF408, ZNF41, ZNF410, ZNF414, ZNF416, ZNF417, ZNF418, ZNF419, ZNF420, ZNF423, ZNF425, ZNF426, ZNF428, ZNF429, ZNF43, ZNF430, ZNF431, ZNF432, ZNF433, ZNF436, ZNF438,
ZNF439, ZNF44, ZNF440, ZNF441, ZNF442, ZNF443, ZNF444, ZNF445, ZNF446, ZNF449, ZNF45, ZNF451, ZNF460, ZNF461, ZNF467, ZNF468, ZNF470, ZNF473, ZNF48, ZNF480, ZNF483, ZNF484, ZNF485, ZNF487, ZNF488,
ZNF490, ZNF491, ZNF492, ZNF493, ZNF496, ZNF497, ZNF500, ZNF501, ZNF502, ZNF503, ZNF506, ZNF507, ZNF510, ZNF511, ZNF511-PRAP1, ZNF512, ZNF512B, ZNF513, ZNF514, ZNF516, ZNF517, ZNF518A, ZNF518B, ZNF519, ZNF521,
ZNF524, ZNF525, ZNF526, ZNF527, ZNF528, ZNF529, ZNF530, ZNF532, ZNF536, ZNF540, ZNF543, ZNF544, ZNF546, ZNF547, ZNF548, ZNF549, ZNF550, ZNF551, ZNF552, ZNF554, ZNF555, ZNF557, ZNF558, ZNF559, ZNF561,
ZNF562, ZNF563, ZNF564, ZNF565, ZNF566, ZNF567, ZNF568, ZNF569, ZNF57, ZNF570, ZNF571, ZNF572, ZNF573, ZNF574, ZNF575, ZNF576, ZNF577, ZNF578, ZNF579, ZNF580, ZNF581, ZNF582, ZNF583, ZNF584, ZNF585A,
ZNF585B, ZNF586, ZNF587, ZNF587B, ZNF589, ZNF592, ZNF593, ZNF594, ZNF595, ZNF596, ZNF597, ZNF598, ZNF599, ZNF600, ZNF605, ZNF606, ZNF607, ZNF608, ZNF609, ZNF610, ZNF611, ZNF613, ZNF614, ZNF615, ZNF616,
ZNF619, ZNF620, ZNF621, ZNF622, ZNF623, ZNF624, ZNF627, ZNF628, ZNF629, ZNF630, ZNF638, ZNF639, ZNF641, ZNF644, ZNF646, ZNF649, ZNF652, ZNF653, ZNF654, ZNF655, ZNF66, ZNF664, ZNF665, ZNF667, ZNF668,
ZNF669, ZNF670, ZNF670-ZNF695, ZNF671, ZNF672, ZNF674, ZNF675, ZNF678, ZNF680, ZNF681, ZNF682, ZNF684, ZNF687, ZNF688, ZNF689, ZNF691, ZNF692, ZNF695, ZNF696, ZNF697, ZNF699, ZNF7, ZNF70, ZNF700, ZNF701,
ZNF703, ZNF704, ZNF705A, ZNF705EP, ZNF706, ZNF707, ZNF708, ZNF709, ZNF71, ZNF710, ZNF711, ZNF713, ZNF714, ZNF717, ZNF718, ZNF721, ZNF724, ZNF726, ZNF732, ZNF736, ZNF737, ZNF738, ZNF74, ZNF740, ZNF746,
ZNF747, ZNF749, ZNF75A, ZNF75D, ZNF76, ZNF761, ZNF763, ZNF764, ZNF765, ZNF766, ZNF768, ZNF77, ZNF770, ZNF771, ZNF772, ZNF773, ZNF774, ZNF775, ZNF776, ZNF777, ZNF778, ZNF780A, ZNF780B, ZNF781, ZNF782,
ZNF783, ZNF784, ZNF785, ZNF786, ZNF787, ZNF788P, ZNF789, ZNF79, ZNF790, ZNF791, ZNF792, ZNF793, ZNF799, ZNF8, ZNF800, ZNF804A, ZNF805, ZNF808, ZNF81, ZNF813, ZNF814, ZNF816, ZNF821, ZNF823, ZNF827,
ZNF829, ZNF83, ZNF830, ZNF831, ZNF835, ZNF836, ZNF837, ZNF839, ZNF84, ZNF843, ZNF844, ZNF846, ZNF85, ZNF850, ZNF852, ZNF860, ZNF862, ZNF865, ZNF875, ZNF878, ZNF879, ZNF880, ZNF891, ZNF91, ZNF92,
ZNF93, ZNF98, ZNFX1, ZNG1A, ZNG1C, ZNG1E, ZNHIT1, ZNHIT2, ZNHIT3, ZNHIT6, ZNRD2, ZNRF1, ZNRF2, ZNRF3, ZP3, ZPBP, ZPBP2, ZPR1, ZRANB2, ZRANB3, ZRSR2, ZSCAN10, ZSCAN12, ZSCAN16, ZSCAN18,
ZSCAN2, ZSCAN20, ZSCAN21, ZSCAN22, ZSCAN23, ZSCAN25, ZSCAN26, ZSCAN29, ZSCAN30, ZSCAN31, ZSCAN32, ZSCAN4, ZSCAN5A, ZSCAN9, ZSWIM1, ZSWIM3, ZSWIM4, ZSWIM5, ZSWIM6, ZSWIM7, ZSWIM8, ZSWIM9, ZUP1, ZW10, ZWILCH,
ZWINT, ZXDC, ZYG11B, ZYX, ZZEF1, ZZZ3
